positive regulation of cell fate determination
Homo sapiens, Gene Ontology annotations

Any process that activates or increases the frequency, rate or extent of cell fate determination.

Identifier: GO:1905935
Synonyms: up regulation of cell fate determination; up-regulation of cell fate determination; upregulation of cell fate determination
Parent terms: is a positive regulation of cellular process; is a positive regulation of developmental process; is a regulation of cell fate determination
Regulates: positively regulates cell fate determination
Aspect: biological process
Evidence codes: NAS non-traceable author statement

Genes annotated directly (1):
- TNXB (tenascin XB): involved in, NAS PMID:25793578

Complexes and other annotated entities (1):
- Tenascin-X complex: involved in, NAS PMID:25793578
